# Sid2-Mob1 complex

Organism: Dictyostelium discoideum
Source: Gene Ontology annotations
Aspect: cellular component
Evidence codes: IBA biological aspect of ancestor

A protein complex that contains a protein kinase (Sid2 in S. pombe) and its regulatory subunit (Mob1). The Sid2p-Mob1p kinase complex is a component of the septation initiation network in fission yeast (called the mitotic exit network in S. cerevisiae) and is required for cytokinesis. The analogous complex in S. cerevisiae is called Dbf2p-Mob1p complex.

Genes annotated directly (3):
- ndrC (NDR family protein kinase): part of, IBA
- DDB_G0278845 (NDR family protein kinase): part of, IBA
- ndrD (NDR family protein kinase): part of, IBA

Identifier: GO:0034973
Synonyms: Dbf2p-Mob1p complex; Sid2-Mob1 kinase complex; Sid2p-Mob1p complex
Parent terms: is a protein-containing complex; part of cytoplasm
